Phenotype: Recurrent sinopulmonary infections
Species: Homo sapiens
Database: Human Phenotype Ontology gene annotations
Description: An increased susceptibility to infections involving both the paranasal sinuses and the lungs, as manifested by a history of recurrent sinopulmonary infections.
Identifier: HP:0005425
Synonyms: Chronic sinopulmonary infection; Recurrent sinus and lung infections
Parent terms: is a Recurrent respiratory infections

Genes with this phenotype in their diseases (75):
- RSPH9 (radial spoke head component 9): Primary ciliary dyskinesia (ORPHA:244, frequent)
- RSPH4A (radial spoke head component 4A): Primary ciliary dyskinesia (ORPHA:244, frequent)
- ODAD3 (outer dynein arm docking complex subunit 3): Primary ciliary dyskinesia (ORPHA:244, frequent)
- LRRC56 (leucine rich repeat containing 56): Primary ciliary dyskinesia (ORPHA:244, frequent)
- DNAAF19 (dynein axonemal assembly factor 19): Primary ciliary dyskinesia (ORPHA:244, frequent)
- DNAAF11 (dynein axonemal assembly factor 11): Primary ciliary dyskinesia (ORPHA:244, frequent)
- ODAD4 (outer dynein arm docking complex subunit 4): Primary ciliary dyskinesia (ORPHA:244, frequent)
- STK36 (serine/threonine kinase 36): Primary ciliary dyskinesia (ORPHA:244, frequent)
- DNAI2 (dynein axonemal intermediate chain 2): Primary ciliary dyskinesia (ORPHA:244, frequent)
- PTCRA (pre T cell antigen receptor alpha): immunodeficiency 126, susceptibility to (OMIM:620931, 1/1)
- HYDIN (HYDIN axonemal central pair apparatus protein): Primary ciliary dyskinesia (ORPHA:244, frequent)
- CFAP300 (cilia and flagella associated protein 300): Primary ciliary dyskinesia (ORPHA:244, frequent)
- CFAP221 (cilia and flagella associated protein 221): Primary ciliary dyskinesia (ORPHA:244, frequent); primary ciliary dyskinesia 55 (OMIM:279000)
- TFRC (transferrin receptor): TFRC-related combined immunodeficiency (OMIM:616740, 11/14)
- CFAP74 (cilia and flagella associated protein 74): Primary ciliary dyskinesia (ORPHA:244, frequent)
- FOXJ1 (forkhead box J1): Primary ciliary dyskinesia (ORPHA:244, frequent)
- DRC1 (dynein regulatory complex subunit 1): Primary ciliary dyskinesia (ORPHA:244, frequent)
- SPAG1 (sperm associated antigen 1): Primary ciliary dyskinesia (ORPHA:244, frequent)
- DAW1 (dynein assembly factor with WD repeats 1): Primary ciliary dyskinesia (ORPHA:244, frequent)
- RSPH1 (radial spoke head component 1): Primary ciliary dyskinesia (ORPHA:244, frequent)
- STAT3 (signal transducer and activator of transcription 3): hyper-IgE recurrent infection syndrome 1, autosomal dominant (OMIM:147060)
- SRP19 (signal recognition particle 19): Autosomal dominant severe congenital neutropenia (ORPHA:486, frequent)
- NEK10 (NIMA related kinase 10): Primary ciliary dyskinesia (ORPHA:244, frequent)
- DNAAF4 (dynein axonemal assembly factor 4): Primary ciliary dyskinesia (ORPHA:244, frequent)
- DOCK8 (dedicator of cytokinesis 8): combined immunodeficiency due to DOCK8 deficiency (OMIM:243700)
- DNAH9 (dynein axonemal heavy chain 9): Primary ciliary dyskinesia (ORPHA:244, frequent)
- TNFRSF13B (TNF receptor superfamily member 13B): Immunoglobulin A Deficiency 2 (OMIM:609529)
- DRC2 (dynein regulatory complex subunit 2): Primary ciliary dyskinesia (ORPHA:244, frequent)
- BRWD1 (bromodomain and WD repeat domain containing 1): Primary ciliary dyskinesia (ORPHA:244, frequent)
- PIK3CD (phosphatidylinositol-4,5-bisphosphate 3-kinase catalytic subunit delta): immunodeficiency 14 (OMIM:615513)
- DNAI1 (dynein axonemal intermediate chain 1): Primary ciliary dyskinesia (ORPHA:244, frequent)
- DNAAF1 (dynein axonemal assembly factor 1): Primary ciliary dyskinesia (ORPHA:244, frequent)
- GAS2L2 (growth arrest specific 2 like 2): Primary ciliary dyskinesia (ORPHA:244, frequent)
- DNAJB13 (DnaJ heat shock protein family (Hsp40) member B13): Primary ciliary dyskinesia (ORPHA:244, frequent)
- CCNO (cyclin O): Primary ciliary dyskinesia (ORPHA:244, frequent)
- DNAAF6 (dynein axonemal assembly factor 6): Primary ciliary dyskinesia (ORPHA:244, frequent)
- DNAH7 (dynein axonemal heavy chain 7): Primary ciliary dyskinesia (ORPHA:244, frequent)
- NME8 (NME/NM23 family member 8): Primary ciliary dyskinesia (ORPHA:244, frequent)
- CLPB (ClpB family mitochondrial disaggregase): Autosomal dominant severe congenital neutropenia (ORPHA:486, frequent)
- NME5 (NME/NM23 family member 5): Primary ciliary dyskinesia (ORPHA:244, frequent)
- CLXN (calaxin): Primary ciliary dyskinesia (ORPHA:244, frequent)
- DNAH5 (dynein axonemal heavy chain 5): Primary ciliary dyskinesia (ORPHA:244, frequent)
- RSPH3 (radial spoke head 3): Primary ciliary dyskinesia (ORPHA:244, frequent)
- ODAD1 (outer dynein arm docking complex subunit 1): Primary ciliary dyskinesia (ORPHA:244, frequent)
- OFD1 (OFD1 centriole and centriolar satellite protein): Primary ciliary dyskinesia (ORPHA:244, frequent)
- TRAF3 (TNF receptor associated factor 3): immunodeficiency 132B (OMIM:621096, 7/9)
- TTC12 (tetratricopeptide repeat domain 12): Primary ciliary dyskinesia (ORPHA:244, frequent)
- GFI1 (growth factor independent 1 transcriptional repressor): Autosomal dominant severe congenital neutropenia (ORPHA:486, frequent)
- NBN (nibrin): Nijmegen breakage syndrome (ORPHA:647, very frequent)
- DNAH1 (dynein axonemal heavy chain 1): Primary ciliary dyskinesia (ORPHA:244, frequent)
- CCDC39 (coiled-coil domain 39 molecular ruler complex subunit): Primary ciliary dyskinesia (ORPHA:244, frequent)
- DNAAF2 (dynein axonemal assembly factor 2): Primary ciliary dyskinesia (ORPHA:244, frequent)
- DRC4 (dynein regulatory complex subunit 4): Primary ciliary dyskinesia (ORPHA:244, frequent)
- ODAD2 (outer dynein arm docking complex subunit 2): Primary ciliary dyskinesia (ORPHA:244, frequent)
- CASP8 (caspase 8): autoimmune lymphoproliferative syndrome type 2B (OMIM:607271, 2/2)
- ATP6V0A2 (ATPase H+ transporting V0 subunit a2): Wrinkly skin syndrome (ORPHA:2834, very frequent)
- NFKB1 (nuclear factor kappa B subunit 1): immunodeficiency, common variable, 12 (OMIM:616576, 2/20)
- BACH2 (BACH transcriptional regulator 2): immunodeficiency 60 (OMIM:618394, 3/3)
- SPEF2 (sperm flagellar and cilia associated 2): Primary ciliary dyskinesia (ORPHA:244, frequent)
- TCIRG1 (T cell immune regulator 1, ATPase H+ transporting V0 subunit a3): Autosomal dominant severe congenital neutropenia (ORPHA:486, frequent)
- DNAH11 (dynein axonemal heavy chain 11): Primary ciliary dyskinesia (ORPHA:244, frequent)
- PLCG2 (phospholipase C gamma 2): familial cold autoinflammatory syndrome 3 (OMIM:614468, 12/27); autoinflammation-PLCG2-associated antibody deficiency-immune dysregulation (OMIM:614878, 2/2)
- DNAAF3 (dynein axonemal assembly factor 3): Primary ciliary dyskinesia (ORPHA:244, frequent)
- RPGR (retinitis pigmentosa GTPase regulator): Primary ciliary dyskinesia (ORPHA:244, frequent)
- MCIDAS (multiciliate differentiation and DNA synthesis associated cell cycle protein): Primary ciliary dyskinesia (ORPHA:244, frequent)
- CFAP298 (cilia and flagella associated protein 298): Primary ciliary dyskinesia (ORPHA:244, frequent)
- RNU6ATAC (RNA, U6atac small nuclear): Mendez-Johnson immunoneurologic syndrome (OMIM:621585, 1/1)
- CCDC40 (coiled-coil domain 40 molecular ruler complex subunit): Primary ciliary dyskinesia (ORPHA:244, frequent)
- DNAAF5 (dynein axonemal assembly factor 5): Primary ciliary dyskinesia (ORPHA:244, frequent)
- CTNNBL1 (catenin beta like 1): immunodeficiency 99 with hypogammaglobulinemia and autoimmune cytopenias (OMIM:619846, 1/1)
- PIK3CG (phosphatidylinositol-4,5-bisphosphate 3-kinase catalytic subunit gamma): immunodeficiency 97 with autoinflammation (OMIM:619802, 1/1)
- DNAL1 (dynein axonemal light chain 1): Primary ciliary dyskinesia (ORPHA:244, frequent)
- ZMYND10 (zinc finger MYND-type containing 10): Primary ciliary dyskinesia (ORPHA:244, frequent)
- ELANE (elastase, neutrophil expressed): Autosomal dominant severe congenital neutropenia (ORPHA:486, frequent)
- CFTR (CF transmembrane conductance regulator): Aquagenic palmoplantar keratoderma (ORPHA:498359, occasional)
